CAMK2B (Homo sapiens): relations recorded in MSigDB transcription factor motif sets

CAMK2B has its expression controlled by ELF1; RORA; SPI1; TCF3.